RCAN2 (Homo sapiens): relations recorded in MSigDB transcription factor motif sets

RCAN2 has its expression controlled by ATF3; ESRRA; ETS2; GFI1; HOXA4; JUN; MYB; MYOD1; NFE2; ONECUT1; POU2F1; SF1; TAL1; TCF3; TCF4.